Set: MP_INCREASED_GLYCOSYLATED_HEMOGLOBIN_LEVEL
Species: Mus musculus
Database: MSigDB 2026.2.Mm, Mammalian Phenotype Ontology
Description: greater than normal blood concentration of a modified form of hemoglobin with an attached saccharide molecule
Exact source: MP:0006353

Members (6):
- Gck (glucokinase)
- Insr (insulin receptor)
- Lepr (leptin receptor)
- Prkab1 (protein kinase, AMP-activated, beta 1 non-catalytic subunit)
- Sim1 (single-minded family bHLH transcription factor 1)
- Slc2a2 (solute carrier family 2 (facilitated glucose transporter), member 2)
